Organism: Homo sapiens
Source: Alliance of Genome Resources disease annotations
Evidence codes: IAGP association of genotype and phenotype

Associated genes (1):
- HSPA9 (heat shock protein family A (Hsp70) member 9): implicated, IAGP

Disease: autosomal dominant sideroblastic anemia 4
A sideroblastic anemia characterized by an autosomal dominant inheritance pattern.
Identifier: DOID:0060335
Synonyms: AUTOSOMAL DOMINANT SIDEROBLASTIC ANEMIA; SIDBA4; sideroblastic anemia 4
Parent terms: is a autosomal dominant disease; is a sideroblastic anemia
